Organism: Drosophila melanogaster
Source: FlyEnrichr library GO Biological Process 2018
Set type: genes annotated to a Gene Ontology biological process

Genes (30):
Abi Cdc42 CG43324 conu cpb Crk cta dsh ed ena fog fz Gbeta13F Ggamma1 jar Lst8 Moe mthl1 Rho1 RhoGAP92B RhoGEF2 RhoL rictor Rok shi
smog sqh step sti Tsc1

Set: regulation of actin cytoskeleton organization (GO:0032956)
